Organism: Xenopus tropicalis
Source: Gene Ontology annotations
Aspect: biological process
Evidence codes: IBA biological aspect of ancestor

Genes annotated directly: involved in, IBA (15):
daglb, alox12b, pnpla8, LOC100495359, LOC100145323, LOC100496875, LOC100494678, LOC101731511, XB5769266, LOC105946059, alox15b, LOC100494106, cyp2d6, dagla, alox5

Further genes annotated to more specific terms (25):
- cyp2a6.8 (cytochrome P450 family 2 subfamily A member 6 gene 8)
- LOC100497808
- XB5919979 (provisional ortholog of cytochrome P450, family 2, subfamily c, polypeptide 55)
- LOC116406635
- MGC69353 (cytochrome p450 related MGC69353)
- LOC116406636
- cyp2a6.7 (cytochrome P450 family 2 subfamily A member 6 gene 7)
- XB5880541 (cytochrome P450 2C31-like)
- XB5761350 (cytochrome P450 2B4-like)
- ptgs2 (prostaglandin-endoperoxide synthase 2)
- cyp2a6.4 (cytochrome P450 family 2 subfamily A member 6 gene 4)
- cyp2c8.2 (cytochrome P450, family 2, subfamily C, polypeptide 8, gene 2)
- cyp2c37 (cytochrome P450, family 2. subfamily c, polypeptide 37)
- LOC116406634
- cyp2a6.3 (cytochrome P450 family 2 subfamily A member 6 gene 3)
- cyp2a6.5 (cytochrome P450 family 2 subfamily A member 6 gene 5)
- cyp2c8l (cytochrome P450 family 2 subfamily C member 8 like)
- cyp2g1 (cytochrome P450 family 2 subfamily G member 1)
- LOC100497899 (cytochrome P450 2C20)
- XB5798854 (uncharacterized XB5798854)
- cyp2c8 (cytochrome P450, family 2, subfamily C, polypeptide 8, gene 1)
- cyp2a6.2 (cytochrome P450 family 2 subfamily a member 6 gene 2)
- cyp2a13l (cytochrome P450 family 2 subfamily A member 13 like)
- cyp2a6.6 (cytochrome P450 family 2 subfamily A member 6 gene 6)
- ptgs1 (prostaglandin-endoperoxide synthase 1)

GO term: arachidonate metabolic process
The chemical reactions and pathways involving arachidonic acid, a straight chain fatty acid with 20 carbon atoms and four double bonds per molecule. Arachidonic acid is the all-Z-(5,8,11,14)-isomer.
Identifier: GO:0019369
Synonyms: arachidonic acid metabolic process; arachidonic acid metabolism
Parent terms: is a long-chain fatty acid metabolic process; is a icosanoid metabolic process; is a unsaturated fatty acid metabolic process; is a olefinic compound metabolic process
Child terms with annotated genes: cyclooxygenase pathway (2); epoxygenase P450 pathway (23)
